cytokine receptor activity
Xenopus tropicalis, Gene Ontology annotations

Combining with a cytokine and transmitting the signal from one side of the membrane to the other to initiate a change in cell activity.

Identifier: GO:0004896
Parent terms: is a transmembrane signaling receptor activity; is a immune receptor activity
Child terms with annotated genes: interleukin-1 receptor activity (4); interleukin-2 receptor activity (1); interleukin-4 receptor activity (2); interleukin-7 receptor activity (1); interleukin-11 receptor activity (2); oncostatin-M receptor activity (2); chemokine receptor activity (25); glial cell-derived neurotrophic factor receptor activity (2); interleukin-17 receptor activity (7); interleukin-18 receptor activity (1); interleukin-15 receptor activity (1)
Aspect: molecular function
Evidence codes: IBA biological aspect of ancestor; IEA electronic annotation

Genes annotated directly (1):
- cd44 (CD44 molecule (IN blood group)): contributes to, IBA

Genes annotated directly: enables, IEA (11):
- cntfr (ciliary neurotrophic factor receptor)
- ebi3 (Epstein-Barr virus induced 3)
- il11ra (interleukin 11 receptor subunit alpha)
- il12b (interleukin 12B)
- il12rb2 (interleukin 12 receptor subunit beta 2)
- il4r (interleukin 4 receptor)
- il5ra (interleukin 5 receptor subunit alpha)
- LOC100490018 (oncostatin-M-specific receptor subunit beta-like)
- LOC101731565 (granulocyte-macrophage colony-stimulating factor receptor subunit alpha)
- LOC101732217 (granulocyte-macrophage colony-stimulating factor receptor subunit alpha)
- LOC105948365 (uncharacterized LOC105948365)

Genes annotated directly: enables, IEA; IBA (6):
osmr, il6st, il21r, mpl, LOC101733452, csf2rb

Genes annotated directly: enables, IBA (20):
crlf1 csf3r epor f3 ifnar1 ifnar2 ifngr2 ifngr2.2 ifnlr1 il10ra il10rb il13ra2 il20ra il20rb il22ra1 il2rg lepr lifr LOC101732940 prlr

Further genes annotated to more specific terms (41):
- ackr4 (atypical chemokine receptor 4)
- agtr1 (angiotensin II receptor type 1)
- agtr2 (angiotensin II receptor type 2)
- aplnr (apelin receptor)
- bdkrb2 (bradykinin receptor B2)
- ccr10 (C-C chemokine receptor type 10)
- ccr2 (chemokine (C-C motif) receptor 2)
- ccr3 (chemokine (C-C motif) receptor 3)
- ccr6 (chemokine (C-C motif) receptor 6)
- ccr7 (C-C motif chemokine receptor 7)
- ccr8 (C-C chemokine receptor type 8)
- ccr9 (chemokine (C-C motif) receptor 9)
- cxcr2 (C-X-C motif chemokine receptor 2)
- cxcr3 (C-X-C motif chemokine receptor 3)
- cxcr3.2 (C-X-C motif chemokine receptor 3 gene 2)
- cxcr4 (C-X-C motif chemokine receptor 4)
- cxcr5 (C-X-C motif chemokine receptor 5)
- cxcr6 (chemokine (C-X-C motif) receptor 6)
- gfra2 (GDNF family receptor alpha 2)
- gfra4 (GDNF family receptor alpha 4)
- gpr25 (G protein-coupled receptor 25)
- gpr35 (G protein-coupled receptor 35)
- gpr75 (G protein-coupled receptor 75)
- il15ra (interleukin 15 receptor subunit alpha)
- il17ra (interleukin 17 receptor A)
- il17rc (interleukin 17 receptor C)
- il17rd (interleukin 17 receptor D)
- il17re (interleukin 17 receptor E)
- il17rel (interleukin 17 receptor E like gene 1)
- il18rap (interleukin 18 receptor accessory protein)
- il1r1 (interleukin 1 receptor type 1 gene 1)
- il1r2 (interleukin 1 receptor type 2)
- il1rap (interleukin 1 receptor accessory protein)
- il23r (interleukin 23 receptor)
- il27ra (interleukin 27 receptor subunit alpha)
- il2rb (interleukin 2 receptor subunit beta)
- il7r (interleukin 7 receptor)
- LOC100491716 (C-C chemokine receptor type 3)
- LOC101733812 (type-1 angiotensin II receptor)
- rxfp4 (relaxin family peptide/INSL5 receptor 4)
- xcr1 (chemokine (C motif) receptor 1)
